GO term: JUN kinase binding
Species: Macaca mulatta
Database: Gene Ontology annotations
Description: Binding to JUN kinase, an enzyme that catalyzes the phosphorylation and activation of members of the JUN family.
Identifier: GO:0008432
Synonyms: JNK binding
Parent terms: is a protein kinase binding
Aspect: molecular function
Evidence codes: IBA biological aspect of ancestor; IEA electronic annotation

Genes annotated directly (4):
- MAPK8IP3 (mitogen-activated protein kinase 8 interacting protein 3): enables, IBA
- MAPK8IP2 (mitogen-activated protein kinase 8 interacting protein 2): enables, IBA
- MAPK8IP1 (mitogen-activated protein kinase 8 interacting protein 1): enables, IBA
- SPAG9 (sperm associated antigen 9): enables, IBA; IEA

Genes annotated directly: enables, IEA (4):
- DUSP16 (dual specificity phosphatase 16)
- MAD2L2 (mitotic arrest deficient 2 like 2)
- DUSP10 (dual specificity phosphatase 10)
- RNF13 (ring finger protein 13)
